Polyplectron bicalcaratum: curated Gene Ontology annotations
Source: UniProt-GOA
Evidence codes: ISS sequence or structural similarity

mitochondrial inner membrane (cellular component, GO:0005743)
- MT-CYB (Cytochrome b): located in, ISS
